Organism: Schizosaccharomyces pombe
Source: Gene Ontology annotations
Aspect: molecular function
Evidence codes: IBA biological aspect of ancestor; IDA direct assay; IEA electronic annotation

Genes annotated directly (4):
- rpl501 (60S ribosomal protein uL18): enables, IEA
- rpl502 (60S ribosomal protein L5): enables, IEA
- rrp16: enables, IBA
- sfc2 (transcription factor TFIIIA): enables, IDA (part of 5S class rRNA transcription by RNA polymerase III) PMID:12087160

GO term: 5S rRNA binding
Binding to a 5S ribosomal RNA, the smallest RNA constituent of a ribosome.
Identifier: GO:0008097
Parent terms: is a rRNA binding
